histone H3-K9 trimethylation
Homo sapiens, miEAA, miRPathDB GO Biological process mature

microRNAs (4):
hsa-miR-331-3p, hsa-miR-199a-5p, hsa-miR-181c-5p, hsa-miR-200c-3p
